Organism: Bos taurus
Source: Gene Ontology annotations
Aspect: biological process
Evidence codes: IBA biological aspect of ancestor; IEA electronic annotation; ISA sequence alignment; ISS sequence or structural similarity

Genes annotated directly (5):
- CABP2 (calcium binding protein 2): involved in, ISS; IBA
- KCNMA1 (potassium calcium-activated channel subfamily M alpha 1): involved in, ISA PMID:8973172
- MYO1A (myosin IA): involved in, ISS; IBA
- SLC52A3 (solute carrier family 52 member 3): involved in, ISS; IEA
- USH1G (USH1 protein network component sans): involved in, IEA; IBA

Genes annotated directly: involved in, IBA; IEA (10):
ADGRV1, CLRN1, ESPNL, MYO3A, MYO3B, MYO7A, SLC26A5, TMPRSS3, TPRN, USH1C

Genes annotated directly: involved in, IBA (11):
- WHRN (whirlin)
- COCH (cochlin)
- LHFPL3 (LHFPL tetraspan subfamily member 3)
- OTOF (otoferlin)
- LHFPL5 (LHFPL tetraspan subfamily member 5)
- CABP4 (calcium binding protein 4)
- TMIE (transmembrane inner ear)
- LHFPL4 (LHFPL tetraspan subfamily member 4)
- COL11A2 (collagen type XI alpha 2 chain)
- PJVK (pejvakin)
- LOXHD1 (lipoxygenase homology PLAT domains 1)

Genes annotated directly: involved in, IEA (28):
- KCNQ1 (potassium voltage-gated channel subfamily Q member 1)
- ATP2B2 (ATPase plasma membrane Ca2+ transporting 2)
- COL1A1 (collagen type I alpha 1 chain)
- TMEM63B (transmembrane protein 63B)
- CLRN2 (clarin 2)
- MIR455 (microRNA mir-455)
- OTOS (otospiralin)
- GRXCR2 (glutaredoxin and cysteine rich domain containing 2)
- ATP6V0A4 (ATPase H+ transporting V0 subunit a4)
- CLRN3 (clarin 3)
- GRXCR1 (glutaredoxin and cysteine rich domain containing 1)
- MIR342 (microRNA mir-342)
- EPS8L2 (EPS8 signaling adaptor L2)
- CEACAM16 (CEA cell adhesion molecule 16, tectorial membrane component)
- P2RX2 (purinergic receptor P2X 2)
- MIR324 (microRNA mir-324)
- MYH14 (myosin heavy chain 14)
- GRM7 (glutamate metabotropic receptor 7)
- NIPBL (NIPBL cohesin loading factor)
- CDC14A (cell division cycle 14A)
- HOXA1 (homeobox A1)
- LRP2 (LDL receptor related protein 2)
- COL2A1 (collagen type II alpha 1 chain)
- PCDH15 (protocadherin related 15)
- SNAI2 (snail family transcriptional repressor 2)
- TECTA (tectorin alpha)
- WFS1 (wolframin ER transmembrane glycoprotein)
- ATP8B1 (ATPase phospholipid transporting 8B1)

Genes annotated directly: involved in, ISS (7):
CLIC5, GRAP, MYH1, RIPOR2, SOD1, STX4, TFAP2A

Complexes and other annotated entities (5):
- Bta-Mir-324_pre stem-loop: involved in, IEA
- Bta-Mir-455-v2_pre stem-loop: involved in, IEA
- Bta-Mir-342_pre stem-loop: involved in, IEA
- Bta-Mir-455-v1_pre stem-loop: involved in, IEA
- bta-mir-324 (ENSBTAG00000029812.2): involved in, IEA

Further genes annotated to more specific terms (4):
- CHRNA10 (cholinergic receptor nicotinic alpha 10 subunit)
- KIT (KIT proto-oncogene, receptor tyrosine kinase)
- PTPRQ (protein tyrosine phosphatase receptor type Q)
- TMC2 (transmembrane channel like 2)

GO term: sensory perception of sound
The series of events required for an organism to receive an auditory stimulus, convert it to a molecular signal, and recognize and characterize the signal. Sonic stimuli are detected in the form of vibrations and are processed to form a sound.
Identifier: GO:0007605
Synonyms: hearing; perception of sound
Parent terms: is a sensory perception of mechanical stimulus
Child terms with annotated genes: detection of mechanical stimulus involved in sensory perception of sound (5)
